Organism: Drosophila melanogaster
Source: FlyEnrichr library GO Biological Process GeneRIF
Set type: genes linked to the term through PubMed papers that mention both

Genes (9):
RhoGAPp190, Sema1a, Mmp1, Mmp2, trol, CG42637, PlexA, pbl, Rap1

Gene set: defasciculation of motor neuron axon (GO:0007415)
